Transcription factor: Crx (cone-rod homeobox)
Organism: Mus musculus
Source: UniBind robust binding sites
Method: ChIP-seq peaks with a well-placed motif match, within 1000 bases of a transcription start site; from most of the collection's experiments

Genes with a site, most supported first (1993):
Rp1, Gm16041, Ppp1r42, ENSMUSG00000095780, Terf1, Sdhaf4, ENSMUSG00000102495, Imp4, Vma22, Gls, Mpp4, Map2, Gm37932, Sag, Ndufa10, Thap4, ENSMUSG00000101952, Clasp1, Srgap2, Fam72a, ENSMUSG00000102277, BC034090, Tdrd5, ENSMUSG00000103705, Gm28693,
Mrps14, Pou2f1, Uap1, Gm37748, ENSMUSG00000089803, Zbtb18, Ahctf1, ENSMUSG00000073486, Ush2a, Rd3, Syne1, ENSMUSG00000096553, Katna1, Stxbp5, ENSMUSG00000096790, Map7, Taar7e, Cdk19, Tbc1d32, Lims1, Chst3, Jmjd1c, Rhobtb1, A930033H14Rik, Gm35721,
Gm56820, Med16, ENSMUSG00000095023, Cirbp, 2310011J03Rik, Mbd3, Smim44, Polr3b, ENSMUSG00000097309, Metap2, Gm4792, Gm48505, Zdhhc17, Krr1, Rab3ip, Slc35e3, Tspan31, A730063M14Rik, Os9, Cs, Osbp2, Gm11961, Fam161a, Cfap36, Gm12192,
Hnrnph1, Uqcrq, ENSMUSG00000106175, Guk1, Rangrf, Snord118, Zbtb4, Aipl1, Unc119, Vtn, ENSMUSG00000080600, Crlf3, Gm45883, Smim36, Ankrd40, Gngt2, Sp2, Pgap3, Med24, Stat3, Mir6928, Nmt1, Kpna2, Rgs9, Prcd,
ENSMUSG00000112404, Bzw2, Brms1l, Tmx1, Rdh12, Tgfb3, Gm48008, Cipc, Gm48806, Gm48873, Ptpn21, Syne3, 1700001K19Rik, Atp5mj, Tmem179, Ptprn2, Akr1e1, ENSMUSG00000094772, Vps41, Zscan26, E2f3, Gm37698, Gm2233, Gm47781, ENSMUSG00000113987,
Tpmt, Kdm1b, Gm16248, Zfp708, Gm17750, Fam169a, Fhit, ENSMUSG00000089785, Top2b, Gm48163, Nudt13, Dennd6a, Frmpd2, Rbp3, Lrit1, Lrit2, Gm6498, Gm49156, Rpgrip1, Rp1l1, ENSMUSG00000106195, Diaph3, Cln5, Mbnl2, Ttc33,
ENSMUSG00000087532, Egflam, Gm16029, Eif3e, Tmem65, Chrac1, Ptp4a3, Zfp623, Mir1942, Dnal4, Gm49476, Pnpla3, Mir6392, ENSMUSG00000115918, Kmt2d, Lima1, Sp1, Pcbp2, Smug1, Fgd4, A930003A15Rik, ENSMUSG00000099233, Gm49598, Ccdc14, E130310I04Rik,
Rabl3, Gtf2e1, Nfkbiz, Impg2, Tbc1d23, Arl6, Prkn, Pacrg, Zfp960, Gm6712, Zfp946, Zfp213, Paqr4, Prss33, Msrb1, Rab11fip3, Luc7l, Cenpq, Mmut, Prph2, Guca1a, Hdgfl2, Ticam1, Khsrp, Pdzph1,
Gm49932, Pcare, ENSMUSG00000088193, Pcdhac2, Mcc, Tmed7, Eif1a, Gm19466, Pde6a, Rax, Cplx4, ENSMUSG00000117842, Slc29a2, Yif1a, Slc22a29, Lbhd1, Gm49403, Stx3, Mir1192, Tjp2, Kcnv2, Pprc1, Add3, Gm50394, Gm13184,
Gm13183, ENSMUSG00000087086, A930004D18Rik, Surf6, Ntng2, 6530402F18Rik, Zdhhc12, Miga2, Slc25a25, Rbm45, Med19, Tmx2, Gm28635, ENSMUSG00000099206, ENSMUSG00000085417, Bmf, Dnajc17, Zfyve19, Ppip5k1, Hypk, Serinc4, Ttl, ENSMUSG00000087151, Stk35, Shld1,
ENSMUSG00000082849, Flrt3, A930019D19Rik, Cst3, Zfp120, 3300002I08Rik, Abhd12, Pofut1, ENSMUSG00000086179, Gm14268, Tpd52, Fabp12, ENSMUSG00000104092, Mir124-2hg, Samd7, Pex5l, Gm37685, Gm45790, Prcc, Slc25a44, Gba1, Slc16a1, Gm43584, Rbm15, Gnat2,
Mybphl, Abca4, Gm43009, Egf, Lrit3, Gm22078, Spata1, Fsbp, Ube2j1, 4933421O10Rik, B4galt1, Bag1, Chmp5, Wdr31, Kdm4c, ENSMUSG00000096801, Raver2, Slc1a7, Stil, Ccdc24, Stk40, Trnau1ap, Ubxn11, Pafah2, Sh2d5,
Pla2g5, Gm13027, Rsc1a1, Prxl2b, ENSMUSG00000065044, Agap3, Abcf2, ENSMUSG00000106136, Gm17207, Cracd, Ppef2, Shroom3, Cnot6l, A930041C12Rik, Zfp605, Chek2, Hscb, Bicdl1, Gm14508, Gm42917, Ccdc63, Gm15857, Pitpnm2os2, Rabgef1, Gtf2ird1,
Gm42882, Ppp1r35, Chst12, Wasf3, Slc46a3, Fry, N4bp2l2, Gngt1, Impdh1, Mir704, Ccdc126, Snx10, Nt5c3, Vmn1r4, Herc3, Tet3, B230319C09Rik, ENSMUSG00000106784, Rab43, ENSMUSG00000107614, Tmcc1, Cacna2d4, Necap1, Grcc10, Rnu7,
Gnb3, Ano2, Tigar, Ndufa3, Rps9, Tnnt1, Isoc2b, Nat14, Zim1, Crx, Ass-ps1, Gm29442, Zfp180, ENSMUSG00000088354, Rps19, Gsk3a, Rab4b, Paf1, Med29, Fbxo27, Sirt2, Hnrnpl, Map4k1, Eif3k, Slc17a7,
ENSMUSG00000086232, ENSMUSG00000084462, 4933406J10Rik, Gm45132, ENSMUSG00000108985, Trim3, BC051019, Btbd10, Igsf6, Mir7059, Tlcd3b, Fam53b, Ctbp2, Gm44999, Ano1, Evi5l, Gm15348, Mcf2l, Mir9768, Mir1968, Grk1, Erich1, ENSMUSG00000074461, Mtus1, Fam149a,
Acsl1, Ing2, ENSMUSG00000074357, Wdr17, Gm45359, ENSMUSG00000109930, Marchf1, Homer3, Mvb12a, Gm45694, Rtbdn, Gm10637, Psme3ip1, Rspry1, Spmip8, A330074K22Rik, Spg7, Spire2, Cep57, Fam76b, Zfp317, Dnm2, Bbs9, Acad8, Thyn1,
Kcnj1, Tmem218, Gm47543, Dmxl2, Mir5710, Cplx3, Gm17231, Cd276, Bbs4, Pkm, Fem1b, Ubap1l, Lactb, Prtg, 4933433G15Rik, Fbxo9, Cilk1, Impg1, Gm16262, ENSMUSG00000099373, Ifrd2, Gm16343, Slc38a3, Ccdc51, Tma7,
Cspg5, Klhl18, ENSMUSG00000087925, Fyco1, Gripap1, Tmsb15l, Tmsb15b1, Kantr, Eif2s3y, Rrs1, Ncoa2, Lactb2, Gm7634, ENSMUSG00000103001, Mir5103, ENSMUSG00000102336, Plekhb2, ENSMUSG00000102762, Cnga3, Mgat4a, Rpl31, Uxs1, Gulp1, Wdr75, Nabp1,
Inpp1, Ndufb3, Hycc2, Cflar, Wdr12, Nrp2, Ccnyl1, 2810408I11Rik, Fzd5, Plekhm3, Idh1, Pikfyve, Ikzf2, Gm29358, Pnkd, Dnpep, Stk11ip, Cul3, Mir6344, Trip12, Mir8096, Nucleolin, ENSMUSG00000073627, Gm19582, Agap1,
Per2, Cops9, Nifk, Ptpn4, Zranb3, R3hdm1, ENSMUSG00000088779, Tmcc2, Lgr6, Tmem9, Lhx9, Glrx2, Pdc, Cep350, ENSMUSG00000102833, Gm37682, Cop1, Gm7496, Pigc, Gm38304, Gm26665, Aldh9a1, Gm38381, Pea15a, Sdccag8,
Cep170, Spmip3, Coq8a, Sde2, Fbxo28, Trp53bp2, ENSMUSG00000073482, Mtarc2, Rrp15, ENSMUSG00000097784, Atf3, Ints7, Dtl, A730013G03Rik, Gm15872, Camk1g, A330023F24Rik, Gm37027, ENSMUSG00000112146, Ccdc28a, ENSMUSG00000096977, Tnfaip3, Ifngr1, 4930405J17Rik, Sgk1,
Rev3l, Traf3ip2os1, Slc60a2a, ENSMUSG00000038491, Zbtb24, Fam184a, Anapc16, Ascc1, Tysnd1, Sirt1, Cdk1, Gnaz, Gucd1, Snrpd3, Chchd10, Pttg1ip, Cfap410, Gpx4, Gamt, Dazap1, Plk5, Uqcr11, Tcf3, Abhd17a, Gm29093,
Mknk2, Sf3a2, Plekhj1, Pip5k1c, Cactin, Hmg20b, Mir1191b, BC025920, Tdg, Ric8b, Prdm4, Hsp90b1, Ttc41, ENSMUSG00000092686, ENSMUSG00000054027, Ikbip, Apaf1, Lta4h, Ndufa12, 4930459C07Rik, Btg1, Gm20110, Syt1, Gm17849, ENSMUSG00000112627,
Nup107, Saxo6, Gm4065, Tbc1d30, Xpot, Mars1, Gm48815, Rdh1, Rdh16f1, Atp5f1b, Snord59a, ENSMUSG00000111947, Pan2, Gm26347, Rps26, Dnajc14, Ormdl2, Sarnp, Slc35e4, Pes1, Mtfp1, Xbp1, Ddx56, Ogdh, Snora9,
Snhg15, Ccm2, Gm24000, Nacad, Ramp3, Plek, Cnrip1, 4933406G16Rik, Lgalsl, Tmem17, Cct4, Sptbn1, Asb3, Erlec1, Bod1, Zfp62, Mgat1, Cnot6, Rufy1, Zfp354a, Rmnd5b, Trappc2b, Ppp2ca, ENSMUSG00000093006, Mrpl55,
2610507I01Rik, Pemt, Rcvrn, Rpl26, Pfas, Gucy2e, Atp1b2, Mpdu1, Mir1934, Tnfsf13os, Nlgn2, Tmem256, Mir22hg, Prpf8, ENSMUSG00000085088, Nufip2, Myo18a, Poldip2, Vma12, Lyrm9, Psmd11, Ap2b1, Ints2, Med13, Tob1,
Slc35b1, Gm29477, Cbx1, Npepps, Gm11592, ENSMUSG00000085586, ENSMUSG00000093004, Cwc25, Fbxl20, Med1, Ormdl3, Klhl11, Retreg3, Tubg1, Rnd2, ENSMUSG00000085594, ENSMUSG00000086283, Plcd3, Acbd4, Hexim1, Kansl1, Strada, Snord104, Gm22711, ENSMUSG00000105884,
Cep95, Ddx5, Rpl38, Dnai2, Jpt1, Nup85, Tsen54, Caskin2, Llgl2, Recql5, Sap30bp, Gm11737, ENSMUSG00000086306, Eif4a3, Bahcc1, Fscn2, Pde6g, Slc25a10, ENSMUSG00000086929, Csnk1d, Ogfod3, Hexd, Fn3k, Cenpo, Ptrhd1,
Sf3b6, Ttc32, Smc6, Gen1, Gm48558, Adam17, Gm49586, Klf11, Gm20208, Cbll1, Gm29541, Polr1f, Hdac9, Snx13, Immp2l, ENSMUSG00000064489, ENSMUSG00000064663, ENSMUSG00000097443, Gemin2, Pnn, Nemf, Frmd6, ENSMUSG00000113900, Actr10, Mnat1,
Max, Tmem229b, Arg2, Rad51b, Zfyve26, Cox16, Psen1, Ptgr2, Nek9, Tmem63c, Eml5, Ttc8, Nrde2, Slc24a4, Gm16339, Otub2, Ddx24, Wdr20, Gm26912, Siva1, Clba1, Brf1, 9230104M06Rik, Sp4, Larp4b,
Heatr1, H2bc6, H1f4, ENSMUSG00000080741, H2bc4, H2ac6, ENSMUSG00000104997, H4c3, Gm47157, Eci2, Ssr1, Gm47348, Mak, Gm33195, Gm27007, Nhlrc1, A930002C04Rik, Card19, Susd3, Tspan17, Grk6, Caml, Naa35, ENSMUSG00000076246, Zfp935,
Slc71a2, ENSMUSG00000110393, Zfp369, Ptdss1, Mterf3, Zfp759, Ice1, Ndufs6, Mrpl36, Trip13, Brd9, Arrdc3, Adgrv1, Mef2c, Rasgrf2, Msh3, Dhfr, Cmya5, Aggf1, Ankrd31, Gm47577, Tnpo1, Gm35215, ENSMUSG00000114414, ENSMUSG00000097828,
Map1b, Gm26559, Gm47158, Srek1, AI197445, Ercc8, Ndufaf2, Gpbp1, Slc38a9, Snx18, Hcn1, 4833420G17Rik, Nim1k, ENSMUSG00000114369, Fezf2, Thrb, Nr1d2, Rtraf, Usp54, ENSMUSG00000099966, Zswim8, Ap3m1, Adk, Kat6b, Dusp13b,
ENSMUSG00000084940, C130012C08Rik, Gm29626, Pde12, ENSMUSG00000096052, Mir7672, Erc2, Cacna2d3, Dcp1a, Hacl1, Btd, Gm49387, Ncoa4, Ogdhl, 1700024G13Rik, Mapk8, Glud1, Shld2, Gm49024, Cdhr1, Gpr15lg, ENSMUSG00000089901, Ero1a, Ddhd1, Mir5131,
Ktn1, Tep1, Gm26782, Mettl17, Hnrnpc, Mettl3, Traj15, Traj14, Traj13, Acin1, 1700123O20Rik, Ngdn, Nrl, Rnf31, Psme2, Mphosph8, Btf3-ps18, Nup58, Ints6, Neil2, Mir124a-1hg, Hmbox1, Ints9, Bnip3l, Chmp7,
Esd, Zc3h13, Gtf2f2, Gpalpp1, Nufip1, Akap11, Klf12, Dct, Pcca, Rictor, Nipbl, Nadk2, Zfp622, Ankrd33b, Gm49077, ENSMUSG00000084562, Sybu, Derl1, ENSMUSG00000116498, Ago2, Zfp41, Plec, Grina, Mir6953, Hgh1,
Kifc2, Zftraf1, Arhgap39, Ankrd54, Polr2f, 1700088E04Rik, Gm49412, Atf4, L3mbtl2, Tef, Gm17597, Aco2, Phf5a, Pmm1, Pacsin2, ENSMUSG00000093243, Gtse1, Creld2, Alg12, Hdac10, Miox, Abcd2, Twf1, Arid2, Adcy6,
Gm49437, ENSMUSG00000116506, Lmbr1l, Tuba1b, ENSMUSG00000116223, Gm9918, Pfdn5, ENSMUSG00000088286, Map3k12, Mir688, Zfp385a, Naa60, Gm20695, Coro7, Parn, Abcc1, Ephb3, Xxylt1, Lmln, Sec22a, Gm25079, Golgb1, Naa50, Atp6v1a, Plcxd2,
4930547E14Rik, Zfp654, Cggbp1, Hspa13, Gm45030, Jam2, Usp16, Cfap298, ENSMUSG00000116607, Synj1, Donson, Gm10785, Rcan1, Scaf8, Gm21926, Arid1b, Sft2d1, 4930506C21Rik, Gm49987, Wtap, Prdm9, BC002059, Gm5165, Lnpep, Gm50433,
Zfp13, Kctd5, E4f1, Chtf18, Rpusd1, Rhot2, Mrpl28, Gm17218, Ip6k3, Tbc1d22b, Tmem217, Tmem217b, Gm28052, Rnf8, ENSMUSG00000098374, ENSMUSG00000117376, Zfand3, Gm50019, Abcg1, ENSMUSG00000089622, Gm38099, U2af1, Gm50222, Zfp871, ENSMUSG00000091968,
Zfp952, Zfp563, Ppp1r11, Enpp5, Mad2l1bp, Gtpbp2, Abcc10, Mrpl2, Klc4, Guca1b, Yju2, Gm16712, Ubxn6, A230051N06Rik, Ranbp3, Ndufa11, Vmac, Twsg1, ENSMUSG00000117296, Mtcl1, Arhgap28, Gm49949, Zbtb14, Dpy30, Slc30a6,
Yipf4, Crim1, ENSMUSG00000117648, Cdc42ep3, Gm17315, Hnrnpll, Eml4, Cox7a2l, C430042M11Rik, Gm19696, Zfp36l2, Thada, Mcfd2, ENSMUSG00000117351, Bambi, Rab18, Npc1, Rnf138, Ino80c, Slc25a46, ENSMUSG00000092124, Wdr33, ENSMUSG00000097413, Apc, Gm10548,
Hspa9, Sil1, Gm50149, Dnajc18, Cystm1, Ankhd1, Dele1, 1700086O06Rik, Arhgap26, Yipf5, Tcerg1, Ap3s1, Atg12, Cep120, Minar2, Rbm22, Synpo, Hmgxb3, Mir145a, Seh1l, Gm26910, Tcf4, Mex3c, Elac1, Me2,
Smad2, Katnal2, Atp9b, Gm50293, Mbp, 4930445N18Rik, 4930592I03Rik, ENSMUSG00000024869, Gm16312, Nudt8, 4833408A19Rik, Peli3, Sf3b2, Gm50203, Eif1ad, Banf1, Mus81, ENSMUSG00000117966, Snx32, ENSMUSG00000098462, Cdc42ep2, Sac3d1, Prdx5, Trmt112, Mark2,
Rtn3, Slc22a28, Slc22a30, ENSMUSG00000086174, B3gat3, Ccdc86, Gm50348, Carnmt1, Rorb, 2410080I02Rik, Kank1, Pum3, Gm9895, Atad1, Pten, Tnks2, Cpeb3, Pde6c, Hells, Ccnj, Got1, ENSMUSG00000117848, Kazald1, Oga, Gm50196,
Gbf1, Psd, Actr1a, Arl3, Sfxn2, Taf5, ENSMUSG00000118003, Gpam, ENSMUSG00000118099, Zdhhc6, Dclre1a, Nhlrc2, Ccdc186, Ablim1, Mir3086, Dennd10, Acbd7, Sephs1, Gm37811, 4930426L09Rik, Pip4k2a, Paxx, Traf2, Camsap1, Qsox2,
Gpsm1, Gm25541, Gm13421, Rapgef1, Urm1, Kyat1, Lrrc8a, ENSMUSG00000100747, Phyhd1, Dnm1, Ciz1, Bbln, Ptges2, Naif1, Gm24165, ENSMUSG00000085397, Garnl3, Gm38389, ENSMUSG00000084908, Gm44443, Nr6a1, ENSMUSG00000086578, Pla2r1, Ttc21b, Dcaf17,
Mettl8, Lnpk, ENSMUSG00000087205, Nfe2l2, E030042O20Rik, ENSMUSG00000105724, Zfp385b, Fam171b, Fnbp4, Ddb2, Ckap5, Harbi1, Atg13, Pex16, ENSMUSG00000085110, Slc1a2, Nat10, A930018P22Rik, Cstf3, Slc12a6, Emc7, Fmn1, Gjd2, Gjd2os, Knl1,
Rmdn3, Vps18, Tmem87a, Ganc, Ccndbp1, Ckmt1, Pdia3, Catsper2, Frmd5, Dut, Trpm7, Tmem87b, Polr1b, AI847159, Prnp, Prn, Tasp1, Kif16bos, Smim26, Nxt1, Cstdc2, Snph, Fam110a, Rbck1, Gm14216,
ENSMUSG00000084897, Itch, Phf20, Rab5if, 5430405H02Rik, ENSMUSG00000080880, Mafb, Slc12a5, Zmynd8, Kcnb1, 1110018N20Rik, Gm14291, Adnp, Aurka, Cstf1, Osbpl2, Rps21, Mir3091, Slco4a1, Dnajc5, Polr3k, Mrps28, Fndc3b, Eif5a2, 1700112D23Rik,
Ttc14, Bbs7, Hspa4l, Larp1b, Jade1, ENSMUSG00000103843, Noct, Gm10728, Nhlrc3, Proser1, Mab21l1, Slc33a1, Trim2, Lrba, Iqgap3, Mef2d, Cct3, Tsacc, Mir7011, Arhgef2, Scamp3, Adar, Snapin, Tdrkh, ENSMUSG00000097515,
Gm42463, Riiad1, ENSMUSG00000084058, Pi4kb, Tnfaip8l2, Sema6c, Prune1, Arnt, Polr3gl, Pias3, Gphr, Gja5, Bcl9, Prkab2, Bcas2, Gm43696, Lrif1, Strip1, ENSMUSG00000078604, Rnpc3, Bcar3, Gm43568, Synpo2, Camk2d, Ank2,
Gm16958, Gm42697, Ostc, Ints12, Gstcd, Bdh2, Ppp3ca, Tspan5, Rap1gds1, Stpg2, Pdlim5, Dnai3, Rpf1, St6galnac5, Srsf11, Lrrc40, Gm43362, Virma, Otud6b, Ripk2, Parail, Cngb3, Ufl1, Smu1, Fam219a,
Dnai1, Pigo, Atosb, ENSMUSG00000096974, Unc13b, Fam221b, Tmem8b, Zcchc7, Frmpd1, Slc25a51, Tdrd7, Trmo, Nipsnap3b, Txn1, Inip, Snx30, ENSMUSG00000096713, Slc31a1, Ccdc171, Cntln, Rps6, Gm12631, Klhl9, Gm26566, Elavl2,
Hook1, 9530080O11Rik, Atg4c, Dnajc6, Leprot, Pde4b, Sgip1, Mier1, Dnai4, Cdcp2, Yipf1, Magoh, Scp2, Coa7, Efcab14, ENSMUSG00000028700, Mutyh, Toe1, ENSMUSG00000086417, Urod, Hectd3, Slc6a9, Kdm4a, Gm12898, P3h1,
AU022252, Ybx1, Gm37817, Rims3, Macf1, Rragc, Gm12905, Inpp5b, Yrdc, 1110065P20Rik, Zmym4, Snora16a, Snhg12, ENSMUSG00000105911, Atp5if1, Eya3, Fam76a, Nudc, Arid1a, Cep85, Gm13131, Maco1, Rsrp1, Lactbl1, Usp48,
Mir6399, Camk2n1, ENSMUSG00000083404, Ubr4, Igsf21, Arhgef10l, Crocc, Dhrs3, ENSMUSG00000085819, Acot7, Icmt, Tprg1l, Mmel1, Plch2, Mib2, Ccnl2, Samd11, ENSMUSG00000111895, Gm37153, Gm26954, A930003O13Rik, Lhfpl3, Srpk2, Tomm7, Nup42,
Kmt2c, Rbm33, Agbl5, Preb, Slc5a6, Atraid, Rbks, Babam2, Maea, Mxd4, Zfyve28, Cfap99, Tnip2, Add1, Mir7036b, Nop14, Grk4, Grpel1, 2210406O10Rik, Tada2b, Cfap184, Tbc1d14, D5Ertd579e, Fbxl5, Gm43182,
Prom1, Qdpr, Dhx15, 9230114K14Rik, Wdr19, Lias, Rpl9, Gm42466, Slain2, ENSMUSG00000052154, Fryl, Ythdc1, Utp3, Mob1b, Rchy1, Thap6, Cdkl2, Naaa, Ccng2, Prdm8, Gm9932, Mrps18c, Helq, Gm43511, Cds1,
Wdfy3, ENSMUSG00000106492, Arhgap24, Gm15788, Ulk1, 2900026A02Rik, Coro1c, Ssh1, Gltp, Pop5, Dynll1, ENSMUSG00000086368, Srsf9, ENSMUSG00000107353, ENSMUSG00000094377, ENSMUSG00000096243, Pxn, Spring1, Rnft2, Gm43052, Gm15842, Kdm2b, A930024E05Rik, ENSMUSG00000104932, Aacs,
Psph, Cct6a, Kctd7, Gm42625, Gtf2ird2, Abhd11, Nsun5, Gm43091, Por, Styxl1, Mdh2, Pop7, 9130604C24Rik, Gnb2, ENSMUSG00000090873, Zcwpw1, Zkscan1, Gpc2, Stag3, Gm43720, Dnaaf5, ENSMUSG00000086873, Ints15, Tecpr1, Gm43267,
Trrap, Zkscan14, Gm42791, 5930430L01Rik, Uspl1, Mm2pr, Gm43150, ENSMUSG00000107164, Vps50, Bet1, Ppp1r9a, Coxfa4, Gcc1, Hilpda, Opn1sw, Atp6v1f, Rncr4, Zc3hc1, Exoc4, Gm1401, Creb3l2, Mkrn1, Gm10244, Braf, 2010310C07Rik,
Ezh2, Atp6v0e2, Hnrnpa2b1, Cbx3, Tax1bp1, Gm43966, Fkbp14, Mindy4, Lsm5, Tigd2, Mad2l1, Gadd45a, E230016M11Rik, Serbp1, Eif2ak3, Immt, Gm44771, Dctn1, Vax2os, ENSMUSG00000098591, Mxd1, Rab7, Eefsec, ENSMUSG00000107561, Mcm2,
Iqsec1, Tmem43, Chchd4, Slc6a6, Frmd4b, Mkrn2os, Raf1, ENSMUSG00000107994, Rho, ENSMUSG00000092625, Wnk1, Gm5112, Mlf2, Gapdh, Gm44120, Gm44251, Ddx47, H4c16, Gm43969, Gm44159, St8sia1, Etnk1, Etfrf1, Dnai7, Gm43909,
Tsen34, Mboat7, Leng8, D030047H15Rik, Hspbp1, Zfp628, U2af2, Gm45133, Zfp787, Zfp444, Zfp78, Peg3, Usp29, ENSMUSG00000098657, ENSMUSG00000109724, Zscan18, Zfp128, Zfp324, Zfp446, Trim28, Chmp2a, Cabp5, Nop53, ENSMUSG00000093249, ENSMUSG00000065893,
Gm8209, Dact3, 9330104G04Rik, Ppm1n, ENSMUSG00000108854, Clptm1, Smg9, Zfp428, Irgq, Gm53033, Zfp574, Cic, Pafah1b3, Lipe, 4732471J01Rik, Egln2, Coq8b, Supt5, Gm44702, Zfp27, Mir7668, ENSMUSG00000109467, Hspb6, Proser3, Mir9769,
Rbm42, ENSMUSG00000108334, Zfp788, Zfp715, Etfb, Etfbl, Atf5, ENSMUSG00000074141, Nup62, Med25, Gm15545, Prmt1, Irf3, Bcl2l12, Rps11, Sergef, LOC102637012, Chsy1, Adamts17, Synm, Gm45102, Gm44734, Sv2b, 1500012K07Rik, Det1,
ENSMUSG00000108791, Vps33b, Hddc3, Sec11a, Mesd, Gm49493, Zfand6, Fzd4, Gm45220, Crebzf, Dlg2, Gm45200, Ddias, Prcp, Thap12, ENSMUSG00000086477, Gdpd5, Ppme1, C2cd3, Plekhb1, Stard10, Anapc15, Apbb1, Taf10, Tpp1,
Akip1, Adm, Ampd3, Nucb2, Gm4366, Smg1, 4930583K01Rik, Gm44549, Zkscan2, Cdipt, Cdiptos, Kif22, Zfp689, B130055M24Rik, Fbrs, Zfp668, Gm21974, Vkorc1, Plekha1, ENSMUSG00000086108, Oat, Lhpp, Zranb1, Fgfr2, Uros,
Bccip, Dpysl4, Inpp5a, Echs1, Sprn, Cdhr5, Tollip, Ifitm10, Ctsd, Nap1l4, Gm16180, Insr, Pnpla6, Lrrc8e, Map2k7, Gm49320, Snapc2, Timm44, Cul4a, Upf3a, Cln8, Smim19, Slc20a2, Tacc1, Rnf122,
Tnks, ENSMUSG00000054247, Lonrf1, Mtmr7, ENSMUSG00000092685, Sorbs2, Ufsp2, Cfap96, Cenpu, Wwc2, Sap30, Hmgb2, Gm45360, Gm15882, Hpf1, Clcn3, Cbr4, Gm24580, Slc18a1, Zfp868, Zfp869, Gatad2a, Lsm4, Gm10654, Nxnl1,
Colgalt1, Zfp961, Calr3, 1700030K09Rik, Slc35e1, ENSMUSG00000097000, Smim7, Hmox1, Anapc10, Abce1, Elmod2, Ddx39a, Adgre5, Asf1b, Gm10644, Mri1, Farsa, Trir, Zfp791, Lonp2, Siah1a, ENSMUSG00000074178, Gm35850, Gm45640, Adgrg3,
Cngb1, Cfap20, Cfap263, Cnot1, 4930513N10Rik, Got2, Matcap1, ENSMUSG00000110611, E2f4, Thap11, Nutf2, ENSMUSG00000110586, Pla2g15, Dhodh, Ddx19a, Mon1b, Wwox, Mphosph6, ENSMUSG00000074065, Gm15898, Zcchc14, Gm27030, Snai3, Drc4, Fam89a,
Egln1, Tomm20, Msantd4, Sesn3, Cwc15, Kdm4d, Fbxl12os, Gm48069, Fbxl12, Ubl5, Raver1, ENSMUSG00000086016, ENSMUSG00000111497, Atg4d, Carm1, Ntm, Prdm10, 4930517E14Rik, Srpra, Foxred1, Hyls1, Pate2, Gramd1b, Sc5d, Tlcd5,
A030010E16Rik, Abcg4, C2cd2l, Kmt2a, ENSMUSG00000110773, Gm47197, Pts, Gm47077, Dixdc1, Sik2, Cul5, Gm16124, Hmg20a, Peak1, Sin3a, Neil1, Csk, Arih1, Myo9a, Senp8, Nr2e3, ENSMUSG00000084913, Rplp1, Glce, Anp32a,
Coro2b, Snapc5, Dennd4a, Slc24a1, ENSMUSG00000111092, Gm55596, Csnk1g1, Trip4, Gm22145, Gm4978, Mindy2, Mns1, Atosa, Gnb5, Lrrc1, ENSMUSG00000099094, Eef1a1, ENSMUSG00000088908, Gm37307, Gm37484, Snap91, Gk5, ENSMUSG00000102097, Zbtb38, Spsb4,
Ppp2r3a, Mrpl3, Poc1a, Dusp7, Pcbp4, Gm28959, Gnat1, ENSMUSG00000102375, Klhdc8b, Qrich1, Gm38366, Impdh2, Mir425, Ndufaf3, ENSMUSG00000092915, ENSMUSG00000103103, Mir191, Gm23034, Pfkfb4, Gm38004, Map4, Nbeal2, Gm35715, Acaa1a, Wdr48,
Gm2449, Gm39456, Ctnnb1, Ulk4, ENSMUSG00000110863, Gm47146, Cacna1f, Otud5, Araf, Elk1, Rpl39, Mcts1, Mamld1, Mecp2, Ikbkg, G6pdx, Vbp1, Dmd, Gk, Pcyt1b, Pdk3, Zc4h2, Arr3, ENSMUSG00000093428, Uprt,
Chm, Cldn34c1, Gla, Hnrnph2, Fam199x, Gucy2f, Vcf2, Apex2, Fgd1, Ribc1, Smc1a, Pdha1, Rs1, Gpm6b, Ofd1, Trappc2, Tmsb4x, Mid1
